Vitamin D Deficiency
Homo sapiens, Enrichr library GeDiPNet 2023

Set type: genes associated with a disease
Resource: http://gedipnet.bicnirrh.res.in/

Genes (13):
AFG3L2, APOL1, CYP27A1, GATAD2B, GC, IGHMBP2, LRP2, NADSYN1, RPS6KA3, SLC25A42, TMEM94, TUBB6, VDR
